Organism: Homo sapiens
Source: Enrichr library Rare Diseases AutoRIF ARCHS4 Predictions
Set type: genes associated with a disease
Resource: https://amp.pharm.mssm.edu/geneshot/

Genes (200):
A1CF, A2M, AADAC, ABCB4, ABCC2, ABCC6, ABCG5, ABCG8, ACAA1, ACOX2, ACSM2A, ACSM2B, ACSM5, ACSS3, ADH1B, ADH6, AFM, AGFG2, AGT, AGXT, AHSG, AKR1C4, ALB, ALDH1L1, ALDH3A2,
ALDH4A1, AMBP, ANG, ANGPTL3, AOX1, APOA2, APOA5, APOB, APOC1, APOC2, APOC3, APOC4-APOC2, APOH, APOM, ARG1, ARSL, ASGR1, ASGR2, ASL, ATRN, BAAT, BBOX1, BHMT2, BOK, BPIFB2,
C1R, C1RL, C1S, C2, C2orf72, C3, C4A, C4B, C4BPA, C4B_2, C5, C6, C8A, C8B, CES1, CFB, CFH, CFI, CP, CPB2, CYB5A, CYP11A1, CYP11B1, CYP17A1, CYP21A2,
CYP2A6, CYP2C8, CYP2C9, CYP2D6, CYP8B1, DHCR24, DPYS, DUSP9, EHHADH, ENTPD5, EPHX1, F10, F11, F13B, F2, F5, F7, F9, FABP1, FGA, FGB, FGG, FGL1, FMO3, FMO5,
FTCD, G6PC1, GATM, GJB1, GLUD1, GLYCTK, GPC3, GSTA1, H6PD, HAO1, HGD, HGFAC, HNF4A, HNMT, HP, HPD, HPN, HPR, HPX, HSD17B6, HYAL1, IGFBP1, INHBC, ITIH1, ITIH2,
ITIH3, ITIH4, KNG1, LGALS3BP, MAOB, MAT1A, MBL2, MLXIPL, MST1, MST1P2, MTND4P20, NR1H4, NR1I2, NR5A1, OAF, ORM1, ORM2, OTC, PAH, PC, PCSK6, PCYT2, PEG3, PIPOX, PLG,
PLGLB2, PON1, PROC, PRODH2, PROS1, RARRES2, RBP4, RGN, RP11-404G16.2, RP11-903H12.5, RP4-608O15.3, RRBP1, RTKN, SAA4, SCARB1, SEC14L2, SEC16B, SELENOP, SEMA4G, SERPINA1, SERPINA11, SERPINA3, SERPINA4, SERPINA5, SERPINA7,
SERPINC1, SERPIND1, SERPINF1, SERPINF2, SERPING1, SLC13A5, SLC22A1, SLC22A7, SLC25A18, SLC28A1, SLC2A2, SLC38A3, SLC39A14, SLCO1B1, SMLR1, SULT2A1, TDO2, TM4SF5, TMT1A, TSKU, UGT1A4, UGT2B10, UGT2B4, UGT2B7, VTN

Gene set: Pudendal Neuralgia
